Organism: Homo sapiens
Source: Human Phenotype Ontology gene annotations

Genes with this phenotype in their diseases (2):
- COL2A1 (collagen type II alpha 1 chain): spondyloperipheral dysplasia (OMIM:271700, 1/1)
- HOXA13 (homeobox A13): hand-foot-genital syndrome (OMIM:140000, 1/1)

Phenotype: Short distal phalanx of the 4th finger
Hypoplastic/small distal phalanx of the fourth finger.
Identifier: HP:0009290
Synonyms: Hypoplastic/small distal phalanx of the 4th finger; Short distal phalanx of the fourth finger; Short outermost bone of ring finger
Parent terms: is a Short 4th finger; is a Aplasia/Hypoplasia of the distal phalanx of the 4th finger; is a Short distal phalanx of finger
